Set: neurotransmitter
Species: Homo sapiens
Database: Harmonizome dataset Phosphosite Textmining Biological Term Annotations
Set type: biological term
Association: protein-biological term associations by occurrence of biological term in abstracts of publications describing phosphosite on protein
Measurement: association by text-mining

Genes (56):
AMPH, BRSK1, BSN, CACNA1B, CAMK2A, CDK16, CDK5R1, CPLX1, CPLX2, CREB1, DISC1, DNAJC5, EGFR, ELK1, FLOT1, GABBR1, GABBR2, GABRB2, GRIA1, GRIN1, GRM5, GRM7, ITPR1, KCNA2, KCNJ3,
KCNJ5, MAP2, MAPK1, MAPK3, MAPT, MARCKS, OPN4, PPP1R1B, PRKCG, PTPN5, RASGRF2, RIMS1, RPH3A, SLC18A2, SLC1A2, SLC6A1, SNAP25, SNAPIN, SNPH, SRC, STX1A, STXBP1, STXBP5, SYN1, SYN2,
SYN3, SYT1, SYT12, TPH1, TRPV1, VAMP2
